Abnormality Of The Pancreas
Homo sapiens, Harmonizome dataset DisGeNET Gene-Disease Associations

An abnormality of the pancreas. (Human Phenotype Ontology, HP_0001732)

Link: https://www.disgenet.org/browser/0/1/0/C4025751
Set type: disease
Association: gene-disease associations curated from genetic association studies
Measurement: genetic association by data aggregation from genome-wide association and other genetic association studies

Genes (12):
TF, PRKCSH, MYC, ASXL1, FGFR2, KLHL7, SKIC3, SEC63, POLG, LRP5, NPHP3, HOXD13
